Organism: Homo sapiens
Source: Enrichr library DisGeNET
Set type: genes associated with a disease
Resource: https://www.disgenet.org

Genes (45):
- ACE (angiotensin I converting enzyme)
- ACE2 (angiotensin converting enzyme 2)
- ACKR4 (atypical chemokine receptor 4)
- ADAMDEC1 (ADAM like decysin 1)
- CCL18 (C-C motif chemokine ligand 18)
- CCL19 (C-C motif chemokine ligand 19)
- CCL3 (C-C motif chemokine ligand 3)
- CCL5 (C-C motif chemokine ligand 5)
- CCN2 (cellular communication network factor 2)
- CCR5 (C-C motif chemokine receptor 5)
- CCR8 (C-C motif chemokine receptor 8)
- CD14 (CD14 molecule)
- CEL (carboxyl ester lipase)
- CMA1 (chymase 1)
- CSF2 (colony stimulating factor 2)
- CXCL10 (C-X-C motif chemokine ligand 10)
- CXCL5 (C-X-C motif chemokine ligand 5)
- CXCR3 (C-X-C motif chemokine receptor 3)
- CXCR4 (C-X-C motif chemokine receptor 4)
- DDR1 (discoidin domain receptor tyrosine kinase 1)
- FLT1 (fms related receptor tyrosine kinase 1)
- HLA-DQB1 (major histocompatibility complex, class II, DQ beta 1)
- HLA-DRB1 (major histocompatibility complex, class II, DR beta 1)
- ICOSLG (inducible T cell costimulator ligand)
- IFNG (interferon gamma)
- IGF1 (insulin like growth factor 1)
- IL17A (interleukin 17A)
- IL18 (interleukin 18)
- IL2 (interleukin 2)
- ITGAE (integrin subunit alpha E)
- LOC102723996 (ICOS ligand)
- MMP12 (matrix metallopeptidase 12)
- NCAM1 (neural cell adhesion molecule 1)
- NFKBIA (NFKB inhibitor alpha)
- NOD2 (nucleotide binding oligomerization domain containing 2)
- PARP9 (poly(ADP-ribose) polymerase family member 9)
- PPARG (peroxisome proliferator activated receptor gamma)
- PTGS2 (prostaglandin-endoperoxide synthase 2)
- SLC27A5 (solute carrier family 27 member 5)
- TAC1 (tachykinin precursor 1)
- TLR2 (toll like receptor 2)
- TLR4 (toll like receptor 4)
- TNF (tumor necrosis factor)
- TRBV20OR9-2 (T cell receptor beta variable 20/OR9-2 (non-functional))
- VEGFA (vascular endothelial growth factor A)

Gene list: Sarcoidosis, Pulmonary
